# periderm

Organism: Danio rerio
Source: FishEnrichr library Phenotype GeneRIF Predicted zscore
Set type: genes predicted for the term from their co-expression with genes already linked to it

Genes (65):
flii, gspt1l, net1, cldnb, cxadr, uhrf1, ifi30a, foxq1b, klf17, cd2ap, pitpnaa, pard6gb, myo5b, ism1, erbb3a, elovl7b, tnpo2a, fgfr1a, met, smad5, st14a, itpr3, pak4, lnx2b, wls,
pkp2, ftr82, akt2, tdgf1, ctnna1, sall4, krt8, tjp3, aqp3a, clcn2c, spint1a, foxq1a, csad, enc3, ctnnb2, ncapd2, dlx3b, foxa3, anxa3a, cfl1l, itgav, cdh1, atp1a1a.2, mxtx2, her11,
rhbg, grhl1, gfpt1, cldne, tp63, grhl3, ror2, myh9a, jupa, tmprss4a, ajuba, gata3, gcm2, plxnb2a.1, cdt1
